glycogen granule
Mus musculus, Gene Ontology annotations

Cytoplasmic bead-like structures of animal cells, visible by electron microscope. Each granule is a functional unit with the biosynthesis and catabolism of glycogen being catalyzed by enzymes bound to the granule surface.

Identifier: GO:0042587
Synonyms: glycogen particle
Parent terms: is a cellular anatomical structure; part of cytoplasm
Aspect: cellular component
Evidence codes: IDA direct assay; IEA electronic annotation; ISO sequence orthology

Genes annotated directly (4):
- Ppp1r3b (protein phosphatase 1, regulatory subunit 3B): located in, ISO; IEA
- Pcyt1a (phosphate cytidylyltransferase 1, choline, alpha isoform): located in, IDA (part of glycogen accumulating cell; part of lung) PMID:15169678
- Ppp1ca (protein phosphatase 1 catalytic subunit alpha): located in, ISO; IEA
- Fasn (fatty acid synthase): located in, IDA (part of glycogen accumulating cell; part of lung) PMID:15169678

Genes annotated directly: located in, ISO (4):
Ppp1cb, Ppp1r3c, Ppp1r3d, Ppp1r3e
